# positive regulation of DNA recombination

Organism: Bos taurus
Source: Gene Ontology annotations
Aspect: biological process
Evidence codes: IEA electronic annotation

Any process that activates or increases the frequency, rate or extent of DNA recombination.

Genes annotated directly (1):
- ZCWPW1 (zinc finger CW-type and PWWP domain containing 1): involved in, IEA

Further genes annotated to more specific terms (45):
A0AAA9SSU7, ACTB, ACTL6A, ACTR2, CREBBP, ERCC6, FUS, G3X834, HDGFL2, HELQ, HMCES, IL4, ING3, KAT5, KMT5B, KMT5C, MAD2L2, MBTD1, MRGBP, MRNIP, MSH2, OOEP, PARP1, PIAS4, PMS2,
PRDM9, RAD51AP1, RIF1, RNF126, RNF8, RUVBL1, RUVBL2, SHLD1, SKP2, TFRC, TGFB1, TIMELESS, TNFSF13, TP53BP1, UCHL3, VPS72, WAS, WDR48, WRAP53, YEATS4

Identifier: GO:0045911
Synonyms: up regulation of DNA recombination; up-regulation of DNA recombination; upregulation of DNA recombination
Parent terms: is a regulation of DNA recombination; is a positive regulation of DNA metabolic process
Regulates: positively regulates DNA recombination
Child terms with annotated genes: positive regulation of reciprocal meiotic recombination (4); positive regulation of isotype switching (13); positive regulation of double-strand break repair via homologous recombination (29)
